Organism: Mus musculus
Source: Gene Ontology annotations
Aspect: biological process
Evidence codes: IEA electronic annotation; ISO sequence orthology; ISS sequence or structural similarity

Genes annotated directly (1):
- Entrep1 (endosomal transmembrane epsin interactor 1): involved in, ISS; IEA; ISO

Further genes annotated to more specific terms (27):
- Adm (adrenomedullin)
- Apela (apelin receptor early endogenous ligand)
- Apln (apelin)
- Aplnr (apelin receptor)
- Arr3 (arrestin 3, retinal)
- Arrb1 (arrestin, beta 1)
- Arrb2 (arrestin, beta 2)
- Calca (calcitonin/calcitonin-related polypeptide, alpha)
- Camk2b (calcium/calmodulin-dependent protein kinase II, beta)
- Dnm1 (dynamin 1)
- Dnm2 (dynamin 2)
- Drd2 (dopamine receptor D2)
- Drd3 (dopamine receptor D3)
- Ghrl (ghrelin)
- Ghsr (growth hormone secretagogue receptor)
- Gipr (gastric inhibitory polypeptide receptor)
- Grk1 (G protein-coupled receptor kinase 1)
- Grk2 (G protein-coupled receptor kinase 2)
- Grk3 (G protein-coupled receptor kinase 3)
- Grk4 (G protein-coupled receptor kinase 4)
- Grk5 (G protein-coupled receptor kinase 5)
- Grk6 (G protein-coupled receptor kinase 6)
- Grm5 (glutamate receptor, metabotropic 5)
- Ly6g6e (lymphocyte antigen 6 family member G6E)
- Pld2 (phospholipase D2)
- Ptger3 (prostaglandin E receptor 3 (subtype EP3))
- Sag (S-antigen, retina and pineal gland (arrestin))

GO term: negative adaptation of signaling pathway
The negative regulation of a signal transduction pathway in response to a stimulus upon prolonged exposure to that stimulus.
Identifier: GO:0022401
Synonyms: negative adaptation of signal transduction pathway; negative adaptation of signalling pathway
Parent terms: is a negative regulation of signal transduction; is a adaptation of signaling pathway
Child terms with annotated genes: desensitization of G protein-coupled receptor signaling pathway (27)
